Organism: Macaca mulatta
Source: Gene Ontology annotations
Aspect: biological process
Evidence codes: IBA biological aspect of ancestor; IEA electronic annotation

Genes annotated directly (6):
- A0A1D5QU76: involved in, IBA; IEA
- ADI1 (acireductone dioxygenase 1): involved in, IBA; IEA
- AHCY (adenosylhomocysteinase): involved in, IBA
- AHCYL1 (adenosylhomocysteinase like 1): involved in, IBA
- AHCYL2 (adenosylhomocysteinase like 2): involved in, IBA
- GNMT (glycine N-methyltransferase): involved in, IBA; IEA

Genes annotated directly: involved in, IEA; IBA (4):
ENOPH1, MTAP, APIP, MRI1

GO term: L-methionine cycle
A cyclic series of interconversions involving S-adenosyl-L-homocysteine, L-homocysteine, L-methionine and S-adenosyl-L-methionine (SAM). Couples utilization of the methyl group of SAM with recycling of the homocysteinyl group and regeneration of L-methionine.
Identifier: GO:0033353
Synonyms: activated methyl cycle; S-adenosylmethionine cycle; SAM cycle
Parent terms: is a L-methionine metabolic process; is a modified amino acid metabolic process; is a purine ribonucleoside metabolic process; is a S-adenosylmethionine metabolic process; is a homocysteine metabolic process
